leukocyte migration
Homo sapiens, Harmonizome dataset GO Biological Process Annotations 2015

The movement of a leukocyte within or between different tissues and organs of the body. (Gene Ontology, GO_0050900)

Link: http://amigo.geneontology.org/amigo/term/GO:0050900
Set type: biological process

Genes (230):
ADAM8, ADGRE2, AIMP1, ANGPT1, ANGPT2, ANGPT4, ANO6, APOB, ARHGEF5, ARTN, ATP1B1, ATP1B2, ATP1B3, AZU1, B4GALT1, BSG, C5, C5AR1, CALCA, CAV1, CCL11, CCL13, CCL19, CCL2, CCL21,
CCL23, CCL24, CCL25, CCL3, CCL5, CCL7, CCR1, CCR2, CCR5, CCR6, CCR7, CD177, CD2, CD244, CD34, CD44, CD47, CD48, CD58, CD84, CDC42, CEACAM1, CEACAM6, CEACAM8, CHGA,
CKLF, COL1A1, COL1A2, CORO1A, CSF3R, CX3CL1, CX3CR1, CXADR, CXCL10, CXCL11, CXCL13, CXCL16, CXCL3, CXCL8, CXCL9, CXCR1, CXCR2, CXCR3, CXCR4, DBH, DOCK8, DOK2, EDN1, EDN2, EDN3,
EDNRB, ELANE, EPS8, EPX, ESAM, F11R, F2, F2RL1, FCER1G, FER, FFAR2, FLT1, FN1, FOXJ1, FUT7, FYN, GAS6, GATA3, GBF1, GLG1, GP6, GPR15, GRB14, GRB2, GRB7,
H2BC1, HCK, HMGB1, HRAS, HRH1, ICAM1, IFNG, IL10, IL16, IL1B, IL6, IL6R, INPP5D, ITGA1, ITGA3, ITGA4, ITGA5, ITGA6, ITGA9, ITGAL, ITGAM, ITGAV, ITGAX, ITGB1, ITGB2,
ITGB3, ITGB7, JAGN1, JAM2, JAM3, JAML, KIT, KRAS, L1CAM, LBP, LCK, LGALS3, LYN, LYST, MAG, MERTK, MMP1, MMP9, MSN, MYH9, MYO1G, MYO9B, NCKAP1L, NKX2-3, NLRP10,
NLRP12, NRAS, NUP85, OLR1, PDE4B, PDE4D, PDGFB, PECAM1, PF4, PIK3CA, PIK3CB, PIK3CD, PIK3CG, PIK3R1, PIK3R2, PIP5K1C, PLA2G1B, PLCG1, PLG, PODXL, PPBP, PPIA, PPIL2, PREX1, PRKCA,
PROC, PROCR, PROS1, PTPN11, PTPN6, PTPRO, RAC1, RET, ROCK1, RPS19, S100A12, S100A8, S100A9, S1PR1, SAA1, SBDS, SCG2, SELE, SELL, SELP, SELPLG, SFTPD, SHC1, SIRPA, SIRPG,
SLC16A1, SLC16A3, SLC16A8, SLC3A2, SLC7A10, SLC7A11, SLC7A5, SLC7A6, SLC7A7, SLC7A8, SLC7A9, SOS1, SPNS2, SPP1, SRC, SYK, TBX21, TEK, TGFB2, THBD, TNFRSF11A, TNFSF11, TREM1, TRPM4, UMOD,
VAV1, VAV3, XCL1, YES1, ZAP70
